GNRHR (Homo sapiens): relations recorded in MSigDB transcription factor motif sets

GNRHR has its expression controlled by AR; FOXJ1; FOXO4.